CTDSPL2
Homo sapiens, miEAA, NPInter precursor

microRNAs (8):
- hsa-mir-194-2
- hsa-mir-411
- hsa-mir-29c
- hsa-mir-98
- hsa-mir-30c-1
- hsa-mir-181c
- hsa-mir-421
- hsa-mir-107
